channel activator activity
Gallus gallus, Gene Ontology annotations

Direct interaction with a channel (binding or modification), resulting in its opening. A channel catalyzes energy-independent facilitated diffusion, mediated by passage of a solute through a transmembrane aqueous pore or channel.

Identifier: GO:0099103
Synonyms: channel gating activity
Parent terms: is a channel regulator activity; is a transporter activator activity
Child terms with annotated genes: potassium channel activator activity (5)
Aspect: molecular function
Evidence codes: IEA electronic annotation

Genes annotated directly: enables, IEA (6):
ACTN2 ARFGAP2 CACHD1 FHL1 SLC9A3R1 SMDT1

Further genes annotated to more specific terms (4):
- AKAP9 (A-kinase anchoring protein 9)
- LRRC26 (leucine rich repeat containing 26)
- LRRC52 (leucine rich repeat containing 52)
- LRRC55 (leucine rich repeat containing 55)
